Organism: Sus scrofa
Source: Gene Ontology annotations
Aspect: biological process
Evidence codes: IEA electronic annotation

Genes annotated directly (2):
- MSRB2 (methionine sulfoxide reductase B2): involved in, IEA
- MSRB3 (methionine sulfoxide reductase B3): involved in, IEA

Further genes annotated to more specific terms (2):
- FN3K (fructosamine 3 kinase)
- FN3KRP (fructosamine 3 kinase related protein)

GO term: protein repair
The process of restoring a protein to its original state after damage by such things as oxidation or spontaneous decomposition of residues.
Identifier: GO:0030091
Parent terms: is a protein metabolic process
Child terms with annotated genes: protein deglycation (2)
